# mature t-cell and nk-cell lymphoma

Organism: Homo sapiens
Source: Harmonizome dataset DISEASES Text-mining Gene-Disease Association Evidence Scores
Set type: disease
Association: gene-disease associations from automated text-mining of biomedical literature
Measurement: association by text-mining

A non-Hodgkin lymphoma that has_material_basis_in mature T lymphocytes and natural killer cells. (Human Disease Ontology, DOID_0050743)

Genes (484):
ALK, CD4, CD7, NPM1, TIA1, GZMB, NCAM1, TNFRSF8, CD5, HDAC9, FGF19, FUT4, CXCL13, IL2, IL2RA, BCL6, PAX5, STAT3, TARP, CD52, PLS3, PTPRC, KIR3DL2, PDLIM7, JAK3,
PRF1, CCL17, IRF6, TPM3, NAV3, PAX2, CD68, CXCR3, CTAGE1, TPM4, HECA, IFNA1, IL7, MDFI, JUNB, ITK, TP53, CCL27, B3GAT1, ATIC, CD79A, BCL3, FOXP3, DUSP22, TNFSF8,
IL15, OAT, TRAC, ADA, GTSF1, EML4, PHYH, PNP, CD22, TFG, TRAF1, CCR7, CD19, RNF213, IRF4, CLTC, CCR3, LCK, FSCN1, MTX3, C14orf93, ZBTB44, FASLG, BCL7A, ICAM1,
BCL2L1, SYK, IGFL2, FSCN3, SKAP1, MLF1, CCR5, CCND3, MIR3187, FSCN2, AKT1, IL4, CXCR5, STAT5A, HDAC11, CASP3, CCL22, HDAC1, BCL10, HYLS1, IL31, GPR15, BIRC5, MBNL1, GLIS2,
SLC35B2, S100A9, LGALS1, CXCL10, ANXA5, MTX1, RELB, MTOR, GNG8, ITGAL, GPR137B, STAT2, DERL2, SCARB2, CCL26, IL10, NCR1, CDKL3, CXCL9, CD36, CD1A, TFRC, EIF3G, REL, LCP2,
ZNF195, BCL2, CDKN2A, CCR6, CD83, CEP250, FOXG1, CCND1, LGTN, LAX1, HSP90AA1, CRYBG1, TNF, IL22RA1, KLHL42, SELE, SCARB1, CSNK1G3, STAT4, STAT5B, TBX21, DEFA3, CD69, NKIRAS2, RHOF,
B2M, TRIP13, CCND2, IL16, DDX56, BIRC3, HRAS, TGFB1, CCL21, ZBTB7B, GAGE12G, HDAC6, CD8B, MYCBP2, DNTT, AHI1, ATL3, HDAC2, NKG7, IKZF2, PDGFRA, SATB1, CD8A, CD27, TCL1A,
LAMP3, TOX, JUN, NOTCH1, PSMD3, ICOS, CD274, IGH, KIR2DL1, ITGAM, ITGAE, DHFR, CHL1, PARP1, GRB2, BCL2L11, CD34, TNFSF10, SMUG1, CCDC68, IFNA2, SLFN12, ICAM3, GATA3, BRI3,
CDKN2B, GBP5, LYZ, TWIST1, ASRGL1, NDUFA12, CD40LG, PIDD1, XRCC6, SLC5A7, THY1, KLRC4, FAS, CD38, MET, GAGE12F, PTPN3, CCR8, HDAC3, LEF1, ELOA, SELL, SOCS3, MTAP, CASP8,
DLL1, CRNN, MSN, MUM1, SMARCAD1, MIA2, JAK2, IL1A, ALPP, NECTIN2, IFI35, CD44, SKP1, RPS6, LTA, CEBPB, TMOD1, CD209, CD86, ESYT1, BAX, EEF2, TET2, GZMA, RAB13,
RPS6KB1, PTEN, ALPG, ALPL, CDKN1A, LTV1, NOMO1, RELA, ATP1B2, EIF4EBP1, WT1, DNMT3B, PPID, RAD23B, TEK, HNRNPD, KLRC1, HLA-B, CTAG2, CD163, KLRD1, TLR8, BATF3, MLANA, LEMD1,
S100A5, PRG2, ZC3HC1, PLCG1, LGALS3, CD33, DLEU1, STAT6, TSGA10, BCL2A1, TMPO, CCL18, MIR187, STAT1, TBL1XR1, CD40, TUBB2B, POU2F2, IL32, IL22, HLA-C, NUDC, FADD, CDO1, PCNA,
CR1, MKNK2, PDCD1, CD74, CDKN1B, DNM3, RAB10, ABCB1, HOXA3, CCL11, HACE1, IL5, STK17B, TLR9, MIR93, CCHCR1, CYTH1, LTK, ETS1, FPGS, HELT, JUND, AGO2, SWAP70, CCL20,
H3-7, SPO11, CCNK, H3-3B, H3-3A, CNST, IGHV3-30, MUC1, INSR, MALT1, BIRC2, ANGPT4, PCTP, CD80, SYCP1, BOK, BCL2L10, ITGA4, RANGAP1, MAGEA9, MAGEA9B, UNC13B, NFATC1, SCPEP1, TRADD,
ACP3, MICB, LUZP4, RNASET2, DDX11, DDX11L8, ING2, CDC25A, MDM2, EIF3H, CTLA4, IL17A, GAGE1, STK24, CD164, HELLS, CD160, PANX2, CHEK1, PDPN, PDCD10, CNOT8, NFKBIZ, RAB2A, S100A7,
S100P, SIRPA, IFNE, VCAM1, PIP5K1B, BAG4, SSX4B, SSX4, ZNF217, BAGE2, MIR223, PLVAP, GZMM, CADM1, MAGEA12, CDKN2C, ATL2, RGCC, IK, MIRLET7D, PTPRG, ING3, ICAM2, STAB1, MIR21,
SYCP3, KRT16, CD1C, CXCR1, MXD4, CEACAM8, IL17F, TSHB, AGK, SLAMF1, CD58, EPHA7, MICA, OSTC, KLRK1, NEDD4L, MAGEC1, KIF11, CCR4, ACOT7, MYBL2, HHEX, HCK, SSX1, RHOB,
BIN1, PKN1, CD226, NTS, CCDC27, CLEC2A, MYCL, IFNA21, RBP2, PAK1, CD207, KPNA2, ENTPD1, CD244, CDSN, IFNGR2, ESPN, IFNA17, ITGB1, FABP5, STK26, CD1B, MIR27B, MGAT5, PRKCQ,
ZFYVE9, SCYL1, BCL11B, CISH, CFD, MKNK1, BUB3, PLA2G4D, BTRC, THBS4, MAX, NODAL, TACC1, GUSB, IDH2, CSF2, SET, OAS1, ZBTB16, TCHH, ITGAD, HRK, KLF10, GZMH, CCR1,
LY75, HBG2, G6PD, JAK1, KIR2DL2, NFKBIA, CXCL12, CDAN1, FGFR3
